Organism: Homo sapiens
Source: ChEA3 tissue library, heart
Content: genes co-expressed with the factor in samples of this tissue

Co-expressed genes (300):
SAPCD2P2, RP11-160C18.4, VN1R6P, RP11-268P4.2, RP11-508N22.6, RP11-393B14.2, RP11-630D6.1, NDUFA5P5, GS1-542M4.3, RP11-323I14__A.1, IL17A, RP11-158L12.2, PNPT1P2, GUCY2GP, AC073465.2, RP11-1072C15.7, RP11-441A11.1, TRIM64EP, RP11-554D15.2, RP11-337C18.4, SMPD4P2, RP11-500G9.1, RP11-183K14.1, RPL26P34, MTND4LP16,
RP11-142L4.2, HMGB1P30, RP1-144F13.4, TPRKBP1, CTD-2530H12.5, ZNF863P, AC010153.3, CTC-457E21.4, DPPA5P2, IGLV3-7, LARP1BP2, LCE4A, OR4A16, PRYP4, RP11-401E14.3, RP11-669M2.2, RP11-707M1.9, RBMY1B, RP11-93K22.7, BUD31P1, KRTAP23-1, OR10AH1P, RP11-266I3.8, RP11-345P4.11, AC018717.2,
COX6CP4, RP5-1033K19.2, TRAV8-7, RP11-179H18.8, CTD-2057J6.2, ZNF519P1, DEFB112, OR5M4P, RP11-737F10.1, SSX9P, TXNP3, RP11-46D6.4, APOOP2, OR10AG1, RPL12P5, RP11-89C3.2, HMGN2P26, SMC4P1, AB019438.66, ABC12-47043100G14.2, ABC8-43014700C16.1, ABC9-43961700F1.1, ABHD17AP7, AC004386.3, AC005040.3,
AC005042.1, AC005176.3, AC005626.3, AC005794.1, AC006070.12, AC006133.3, AC006335.10, AC006445.1, AC006499.9, AC007064.29, AC007136.1, AC007322.3, AC007322.5, AC007967.2, AC008622.1, AC008641.1, AC008746.10, AC008984.5, AC008984.6, AC009121.1, AC009237.13, LINC03052, AC009237.6, AC009480.4, AC009491.1,
AC009518.3, AC009892.2, AC009969.1, AC010086.5, AC010141.1, AC010141.6, AC010141.8, AC010154.2, AC010518.2, AC010518.3, AC011380.1, AC012363.1, AC015818.6, AC016734.1, AC018902.1, AC019185.3, AC022210.1, AC023274.4, AC026449.1, AC037482.2, AC055866.1, AC063956.1, AC063956.2, AC069499.1, AC073130.2,
AC078974.2, AC079150.2, AC083939.1, AC087651.1, AC090955.5, AC091304.1, AC092580.2, AC092628.3, AC096649.1, AC097463.1, AC097463.2, AC098784.1, AC103563.5, AC104581.1, AC105009.1, AC106883.1, AC107399.1, AC113618.2, AC114755.2, AC114973.1, AC133104.2, AC134915.1, AC135999.2, AC136352.1, AC136616.3,
AC137675.1, AC151960.1, ADAM20P2, ADAM20P3, AE000660.21, AF196972.10, AF213884.1, AGPAT5P1, AL031601.4, AL049872.1, AL135842.1, AL138751.1, AL158839.1, AL162426.1, AL356135.1, AP000350.7, AP000350.8, AP000362.1, AP000457.2, AP000648.3, AP000705.6, AP000859.4, AP000860.2, AP000949.1, AP001506.1,
AP001888.1, AP006288.1, ARAFP2, ARL2BPP10, ATP5F1EP1, AZU1P1, B4GALNT2P1, BECN1P2, BMP6P1, BPY2, BPY2B, BPY2C, BRK1P2, BTBD7P2, BTG4P1, C2orf69P3, C2orf69P4, CCND3P2, CDY11P, CDY12P, CDY13P, CDY15P, CDY17P, CDY1B, CDY20P,
CDY2B, CDY8P, CEND1P1, CFTRP2, CH17-184J24.2, CH17-184J24.3, CH17-184J24.4, CH17-184J24.5, CH17-220P3.1, CH17-220P3.2, CH17-220P3.3, CH17-223I5.10, CH17-223I5.7, CH17-60O17.4, CH17-60O17.6, CH507-42P11.1, CHEK2P3, CHEK2P5, CIR1P3, CLUHP1, CLUHP11, COL11A2P1, COTL1P2, COX6B1P7, CR759815.1,
CR847794.1, CRIP1P1, CRYGGP, CST12P, CT45A8, CT45A9, CT476828.1, CT476828.10, CT476828.11, CT476828.12, CT476828.13, CT476828.14, CT476828.15, CT476828.16, CT476828.17, CT476828.18, CT476828.19, CT476828.2, CT476828.22, CT476828.23, CT476828.24, CT476828.25, CT476828.3, CT476828.4, CT476828.6,
CT476828.7, CT476828.8, CT476828.9, CT47A1, CTB-147N14.7, CTB-23I7.2, CTB-60E11.12, CTB-83J4.3, CTC-258N23.3, CTC-281M20.3, CTC-360J11.6, CTC-360J11.7, CTD-2020P22.1, CTD-2031P19.4, CTD-2054H24.1, CTD-2057J6.1, CTD-2132H18.5, CTD-2194M22.1, CTD-2230M5.1, CTD-2267G17.2, CTD-2272G21.3, CTD-2345H1.1, CTD-2356P16.6, CTD-2526A2.6, CTD-2526L21.2,
CTD-2564P9.3, CTD-2579N5.4, CTD-3051L14.14, CTD-3073N11.7, CTD-3216D2.4, CU104787.1, CXorf51B, CYCSP30, CYP2C59P, CYP4F36P, DEFA10P, DEFA11P, DEFB104A, DEFB104B, DEFB105B, DEFB106A, DEFB106B, DEFB108D, DEFB110, DEFB113, DEFB114, DEFB116, DEFB117, DEFB121, DEFB127

Transcription factor: NKX1-1 (NK1 homeobox 1)
